GO term: Gram-negative-bacterium-type cell wall biogenesis
Species: Pseudomonas aeruginosa PAO1
Database: Gene Ontology annotations
Description: A cellular process that results in the biosynthesis of constituent macromolecules, assembly, and arrangement of constituent parts of a cell wall of the type found in Gram-negative bacteria. The cell wall is the rigid or semi-rigid envelope lying outside the cell membrane.
Identifier: GO:0043164
Synonyms: 1-2nm peptidoglycan-based cell wall biogenesis
Parent terms: is a peptidoglycan-based cell wall biogenesis
Aspect: biological process
Evidence codes: IBA biological aspect of ancestor

Genes annotated directly (1):
- PA3985 (hypothetical protein): involved in, IBA
